GO term: small-subunit processome
Species: Candida albicans SC5314
Database: Gene Ontology annotations
Description: A large ribonucleoprotein complex that is an early preribosomal complex. In S. cerevisiae, it has a size of 80S and consists of the 35S pre-rRNA, early-associating ribosomal proteins most of which are part of the small ribosomal subunit, the U3 snoRNA and associated proteins.
Identifier: GO:0032040
Synonyms: small subunit processome; SSU processome
Parent terms: is a preribosome; is a nuclear protein-containing complex; part of nucleolus
Aspect: cellular component
Evidence codes: IBA biological aspect of ancestor; IDA direct assay

Genes annotated directly (19):
- DIP2 (snoRNA-binding rRNA-processing protein): part of, IDA PMID:19055720; IBA
- NOP1 (rRNA methyltransferase): part of, IDA PMID:19055720; IBA
- NOP5 (RNA-processing protein): part of, IDA PMID:19055720; IBA
- UTP4 (Utp4p): part of, IDA PMID:19055720; IBA
- PWP2 (snoRNA-binding rRNA-processing protein): part of, IDA PMID:19055720; IBA
- UTP15 (snoRNA-binding rRNA-processing protein): part of, IDA PMID:19055720
- UTP18 (Utp18p): part of, IDA PMID:19055720; IBA
- RPL3 (60S ribosomal protein uL3): part of, IDA PMID:19055720
- UTP21 (rRNA-processing protein): part of, IDA PMID:19055720; IBA
- UTP5 (Utp5p): part of, IDA PMID:19055720
- SIK1 (snoRNP complex protein): part of, IDA PMID:19055720; IBA
- BUD21 (Bud21p): part of, IDA PMID:19055720
- RPL27A (60S ribosomal protein eL27): part of, IDA PMID:19055720
- RPL16A (60S ribosomal protein uL13): part of, IDA PMID:19055720
- UTP8 (Utp8p): part of, IDA PMID:19055720
- UTP9 (Utp9p): part of, IDA PMID:19055720
- NAN1 (Nan1p): part of, IDA PMID:19055720
- UTP13 (Utp13p): part of, IDA PMID:19055720
- RRP9 (Rrp9p): part of, IDA PMID:19055720; IBA

Genes annotated directly: part of, IBA (29):
BMS1, CAALFM_C109710CA, CAALFM_C110880WA, CAALFM_C114080WA, CAALFM_C202540WA, CAALFM_C306370CA, CAALFM_C503920CA, CAALFM_CR00460CA, CAALFM_CR02420WA, CAALFM_CR03360WA, CAALFM_CR04240CA, CAALFM_CR06840WA, CAALFM_CR09800CA, DSE1, ENP2, IMP4, KRR1, MPP10, NEP1, NOC4, NOP14, RCL1, RPS13, RPS7A, SAS10,
SNU13, SOF1, UTP20, UTP22
